Gene list: Fused mandibular incisors
Species: Homo sapiens
Database: Enrichr library Rare Diseases AutoRIF ARCHS4 Predictions
Set type: genes associated with a disease
Resource: https://amp.pharm.mssm.edu/geneshot/

Genes (200):
A2M, ABCC1, ABCD1, ABHD12, ABTB2, ACOD1, ACP2, ACSL1, ADORA2A, AKT1S1, ALDH4A1, AMPD3, ARHGAP10, ARHGAP31, ARHGEF10L, ARHGEF11, ATRN, B4GALT5, BCL3, C1QA, C1QC, C1R, C1S, C4A, CCL3,
CCL3L3, CCR5, CCRL2, CD274, CD40, CD68, CD81, CDKN1A, CEBPB, CFB, CH507-9B2.1, CHMP4B, CLCF1, CLPTM1, CLTB, CREG1, CTSA, CTSB, CTSD, CTSZ, CXCL3, DHX58, DRAM1, DTX2, DUSP5,
ECM1, EHD1, EMILIN2, EMP1, EPOP, FAM20C, FCGRT, FLVCR2, FNDC3B, FNIP2, FOLR2, FOSL2, FTH1, FTL, G0S2, GAA, GADD45B, GM2A, GPR84, GRAMD1A, GRINA, GRN, H6PD, HEXB, HK2,
HNMT, ICAM1, IER3, IFNGR2, IL10, IL13RA1, IL15RA, IL1B, IL1RN, IL27, IL6, INF2, INSIG1, IRAK2, ITGB5, ITIH2, ITIH3, ITPKC, KANK1, KMO, LACTB, LAMB2, LAMP1, LGMN, LILRB4,
LILRB5, LMNA, LRP1, MAN2B1, MAP2K3, MAPKAPK2, METRNL, MGAT1, MGLL, MICALL1, MMP14, MMP19, MMP9, MSC, NAGLU, NECTIN2, NFE2L2, NFKB1, NFKB2, NFKBIE, NID1, NINJ1, NIPAL4, NPC2, NUCB1,
OASL, OGFR, OSGIN1, OSMR, PFKFB3, PIM3, PLAUR, PLD3, PLEKHM2, PML, POR, PPARD, PPIF, PSAP, PTGS2, PTPN1, PTX3, PXDC1, RAB20, RAB5C, RAB7A, RAB7B, RASL11A, RELB, RIPK1,
RNASE1, RNF19B, RNH1, RRBP1, S100A11, SBNO2, SDC1, SDC4, SDF4, SEC61A1, SELENOP, SERINC2, SERPINB2, SERPINB8, SIGLEC1, SIRPA, SLAMF7, SLC12A4, SLC15A3, SLC2A6, SLCO4A1, SNX33, SNX9, SOCS1, SOCS3,
SOD2, SORBS3, SPHK1, SPSB1, SQOR, SQSTM1, SRC, STAB1, TBC1D2B, TICAM1, TJP2, TMBIM1, TMEM51, TMEM63B, TNFAIP2, TNFSF9, TNIP1, TNS3, TOM1, TRAF1, TRIP10, TSPAN4, XXBAC-BPG116M5.17, ZC3H12A, ZDHHC5
